Organism: Schizosaccharomyces pombe
Source: Gene Ontology annotations
Aspect: biological process
Evidence codes: IGI genetic interaction; IMP mutant phenotype

Genes annotated directly (2):
- bgs1: involved in, IGI with cdc16 PMID:12356913
- ags1 (cell wall alpha-1,3-glucan synthase Ags1): involved in, IMP PMID:22891259

GO term: primary cell septum biogenesis
A cellular process that results in the biosynthesis of constituent macromolecules, assembly, and arrangement of constituent parts of a primary cell septum following nuclear division.
Identifier: GO:0031671
Parent terms: is a cellular component biogenesis; is a mitotic cytokinetic process; part of mitotic division septum assembly
